GO term: glycogen metabolic process
Species: Mus musculus
Database: Gene Ontology annotations
Description: The chemical reactions and pathways involving glycogen, a polydisperse, highly branched glucan composed of chains of D-glucose residues in alpha-(1->4) glycosidic linkage, joined together by alpha-(1->6) glycosidic linkages.
Identifier: GO:0005977
Synonyms: glycogen metabolism
Parent terms: is a energy reserve metabolic process; is a glucan metabolic process
Child terms with annotated genes: glycogen biosynthetic process (17); glycogen catabolic process (25)
Aspect: biological process
Evidence codes: IBA biological aspect of ancestor; IDA direct assay; IEA electronic annotation; IGI genetic interaction; IMP mutant phenotype; ISO sequence orthology; ISS sequence or structural similarity; TAS traceable author statement

Genes annotated directly (28):
- Agl (amylo-1,6-glucosidase, 4-alpha-glucanotransferase): acts upstream of or within, IDA PMID:11785984
- Akt1 (Akt serine/threonine kinase 1): acts upstream of or within, IMP PMID:12783884
- Blvra (biliverdin reductase A): acts upstream of or within, IMP (occurs in liver) PMID:27738106
- Comt (catechol-O-methyltransferase): acts upstream of or within, IGI with Pgf PMID:30179860
- Epm2a (epilepsy, progressive myoclonic epilepsy, type 2 gene alpha): acts upstream of or within, IGI with Ppp1r3c PMID:21552327; IMP PMID:23663739; IMP PMID:24914213; IMP PMID:25416783; 1 more | involved in, IMP PMID:18852261; ISS; IEA; ISO
- G6pc1 (glucose-6-phosphatase catalytic subunit 1): acts upstream of or within, IMP PMID:8640227
- Gaa (glucosidase, alpha, acid): acts upstream of or within, IMP PMID:10547605; IMP PMID:11590121; IMP PMID:12115977; IMP PMID:15169761; 3 more
- Gnmt (glycine N-methyltransferase): acts upstream of or within, IMP PMID:17937387
- Gsk3b (glycogen synthase kinase 3 beta): involved in, IEA; ISO
- Gys1 (glycogen synthase 1, muscle): involved in, ISO; IEA
- Il6st (interleukin 6 signal transducer): acts upstream of or within, IMP PMID:10205167
- Lepr (leptin receptor): acts upstream of or within, IGI with Epm2a PMID:28973665
- Nhlrc1 (NHL repeat containing 1): acts upstream of or within, IMP PMID:23663739; IMP PMID:24914213; IMP PMID:25416783
- Pcdh12 (protocadherin 12): acts upstream of or within, IMP PMID:18477666
- Pgf (placental growth factor): acts upstream of or within, IGI with Comt PMID:30179860; IMP PMID:30179860
- Phka1 (phosphorylase kinase alpha 1): involved in, IEA
- Phka2 (phosphorylase kinase alpha 2): involved in, IEA
- Phkb (phosphorylase kinase beta): involved in, IEA
- Phkg1 (phosphorylase kinase gamma 1): involved in, IEA; IBA; ISO
- Phkg2 (phosphorylase kinase, gamma 2 (testis)): involved in, IEA; IBA; ISO
- Ppp1ca (protein phosphatase 1 catalytic subunit alpha): acts upstream of or within, TAS PMID:7736790
- Ppp1r3a (protein phosphatase 1, regulatory subunit 3A): acts upstream of or within, TAS PMID:11361130
- Ppp1r3c (protein phosphatase 1, regulatory subunit 3C): acts upstream of or within, IGI with Epm2a PMID:21552327; IDA PMID:9045612
- Pygl (liver glycogen phosphorylase): involved in, ISO; IEA | acts upstream of or within, IDA PMID:11960689
- Slc37a4 (solute carrier family 37 (glucose-6-phosphate transporter), member 4): acts upstream of or within, IMP PMID:12925567; IMP PMID:16891306
- Stk40 (serine/threonine kinase 40): acts upstream of or within, IMP PMID:23293024
- Tcf7l2 (transcription factor 7 like 2, T cell specific, HMG box): acts upstream of or within, IMP PMID:23260145
- Ugp2 (UDP-glucose pyrophosphorylase 2): involved in, IBA

Genes annotated directly: involved in, ISO (4):
- Prkag2 (protein kinase, AMP-activated, gamma 2 non-catalytic subunit)
- Gys2 (glycogen synthase 2)
- Pygb (brain glycogen phosphorylase)
- Pygm (muscle glycogen phosphorylase)

Further genes annotated to more specific terms (22):
- Gabarapl1 (GABA type A receptor associated protein like 1)
- Wdr45b (WD repeat domain 45B)
- Pgm1 (phosphoglucomutase 1)
- Atg2a (autophagy related 2A)
- Atg2b (autophagy related 2B)
- Wdr45 (WD repeat domain 45)
- Atg12 (autophagy related 12)
- Gck (glucokinase)
- Nr1d1 (nuclear receptor subfamily 1, group D, member 1)
- Acadm (acyl-Coenzyme A dehydrogenase, medium chain)
- Ptges3 (prostaglandin E synthase 3)
- Pfkm (phosphofructokinase, muscle)
- Wipi1 (WD repeat domain, phosphoinositide interacting 1)
- Rb1cc1 (RB1-inducible coiled-coil 1)
- Stbd1 (starch binding domain 1)
- Adrb1 (adrenergic receptor, beta 1)
- Gyg1 (glycogenin 1)
- Per2 (period circadian clock 2)
- Gbe1 (1,4-alpha-glucan branching enzyme 1)
- Atg3 (autophagy related 3)
- Pgm2 (phosphoglucomutase 2)
- Wipi2 (WD repeat domain, phosphoinositide interacting 2)
